Organism: Homo sapiens
Source: miEAA, miRPathDB GO Molecular function mature

microRNAs (1):
hsa-miR-34a-5p

microRNA set: cysteine-type endopeptidase inhibitor activity involved in apoptotic process
